Organism: Danio rerio
Source: ZFIN single-gene phenotypes, by affected structure or process
Aspect: biological process

Genes whose perturbation gives this phenotype (5):
- uxs1 (UDP-glucuronate decarboxylase 1): (disrupted) uxs1<hi954Tg/hi954Tg> ZDB-PUB-110110-31
- ext2 (exostosin glycosyltransferase 2): (disrupted) ext2<to273b/to273b> ZDB-PUB-110110-31
- gpc4 (glypican 4): (disrupted) gpc4<m119/m119> ZDB-PUB-110110-31
- b3gat3 (beta-1,3-glucuronyltransferase 3 (glucuronosyltransferase I)): (disrupted) b3gat3<hi307Tg/hi307Tg> ZDB-PUB-110110-31
- slc35b2 (solute carrier family 35 member B2): (disrupted) slc35b2<to216z/to216z> ZDB-PUB-110110-31

Further genes annotated to more specific terms (1):
ugdh

Phenotype: glycosaminoglycan metabolic process
The chemical reactions and pathways involving glycosaminoglycans, any of a group of linear polysaccharides composed of repeating disaccharide units.
Identifier: GO:0030203
Synonyms: glycosaminoglycan metabolism
Parent terms: is a aminoglycan metabolic process
Child terms with annotated genes: glycosaminoglycan biosynthetic process (1); hyaluronan metabolic process (1)
